VPS35 (Saccharomyces cerevisiae): relations recorded in curated interaction databases

VPS35 interacts with CCR4 (BioGRID) [PMID 29158339]; CDC25 (IntAct) [PMID 16429126]; DSN1 (BioGRID) [PMID 21107429]; FTH1 (IntAct/BioGRID) [PMID 18467557]; MRPS28 (IntAct) [PMID 16429126]; NAB2 (BioGRID) [PMID 19840948]; RAI1 (IntAct) [PMID 16429126]; RPS17B (IntAct) [PMID 16429126]; RPS20 (IntAct) [PMID 16429126]; SEC63 (IntAct) [PMID 19536198]; SNX3 (BioGRID) [PMID 17892535]; SSA1 (BioGRID) [PMID 22940862]; SSA2 (IntAct/BioGRID) [PMID 19536198, 22940862]; VPS29 (IntAct/BioGRID) [PMID 9700157, 11805826, 16429126, 16554755, 17696874, 17892535 and 3 more].
VPS35 is in a complex with VPS29 (IntAct) [PMID 14681455, 15078902, 28757549].